Gene list: 14977634-Figure8b
Species: Homo sapiens
Database: Harmonizome dataset GeneSigDB Published Gene Signatures
Study: PMID:14977634
Link: http://genesigdb.org/genesigdb/signaturedetail.jsp?signatureId=14977634-Figure8b
Set type: PubMedID
Association: gene-PubMedID associations by PubMedID of publication reporting gene signature
Measurement: association by data aggregation

Genes (31):
ACTC1, ACVR2A, CD47, COL3A1, FGFR1, FN1, IGF1R, IL15, IL18, IL6, IL7, ITGA1, ITGAM, LAMC1, LTBP2, LTBP3, MAPK3, MAPK6, MAPK7, PCOLCE, PDGFA, PDGFB, PDGFRB, SMAD1, SMAD2,
SMAD7, SMAD9, TGFA, TGFB1, TGFB2, TGFBR1
